Gene set: PMC2522278__F2
Species: Homo sapiens
Database: Harmonizome dataset PFOCR Pathway Figure Associations 2024
Description: Comparative Analysis of mRNA Targets for Human PUF-Family Proteins Suggests Extensive Interaction with the miRNA Regulatory System (Pathway Figure Optical Character Recognition, )
Study: PMC2522278
Link: https://pfocr.wikipathways.org/figures/PMC2522278__F2.html
Set type: pathway
Association: protein-pathway associations extracted from figures in published literature
Measurement: association by literature curation

Genes (28):
MMP1 SIAH2 STAT1 EXOC2 TIAM2 GRB2 RAC1 FGFR1 AXIN1 RHOJ RHOB RHOF APC EFNB1 EGFR EGF CDC42 TCF4 MAPK1 RALGDS JUN SHC1 PAK2 ARAF ATF2
CTNNB1 FLT1 GSK3A
